Organism: Homo sapiens
Source: Probes & Drugs

Targets (10):
- KDM4E (lysine demethylase 4E): biochemical pActivity 4.8
- MAPT (microtubule associated protein tau): biochemical pActivity 4.8
- STAT6 (signal transducer and activator of transcription 6): biochemical pActivity 4.9
- NPSR1 (neuropeptide S receptor 1): biochemical pActivity 5.8
- FBXO3 (F-box protein 3): biochemical pActivity 4.75
- ALDH1A1 (aldehyde dehydrogenase 1 family member A1): biochemical pActivity 4.45
- RORC (RAR related orphan receptor C): biochemical pActivity 4.58
- AMPC: biochemical pActivity 4.0
- LMNA (lamin A/C): biochemical pActivity 6.1
- HIF1A (hypoxia inducible factor 1 subunit alpha): biochemical pActivity 5.5

Compound: BROMOCRIPTINE MESYLATE
